Organism: Homo sapiens
Source: Enrichr library PFOCR Pathways 2023
Set type: genes read from a pathway figure of a published paper
Resource: https://pfocr.wikipathways.org/

Genes (14):
TP53, TXN, MAK, EGFR, MAPK14, SMAD3, CASP3, CASP8, PARP1, GAPDH, GAPDH-PS15, HIF1A, NFKBIA, NFKB1

Gene list: PMC7033213 F3
Study: PMC7033213
